Organism: Macaca mulatta
Source: Gene Ontology annotations
Aspect: biological process
Evidence codes: IBA biological aspect of ancestor; IEA electronic annotation; ISS sequence or structural similarity

Genes annotated directly (3):
- APC (APC regulator of WNT signaling pathway): involved in, IBA; IEA
- GAS2L1 (growth arrest specific 2 like 1): involved in, IEA; ISS
- GAS2L2 (growth arrest specific 2 like 2): involved in, IEA; ISS

Genes annotated directly: involved in, IEA (15):
- ARHGEF2 (Rho/Rac guanine nucleotide exchange factor 2)
- ATXN7 (ataxin 7)
- CIB1 (calcium and integrin binding 1)
- CLASP1 (cytoplasmic linker associated protein 1)
- CLASP2 (cytoplasmic linker associated protein 2)
- HDGFL3 (HDGF like 3)
- KATNB1 (katanin regulatory subunit B1)
- MAP2 (microtubule associated protein 2)
- MAP4 (microtubule associated protein 4)
- MAPT (microtubule associated protein tau)
- NAV3 (neuron navigator 3)
- STMN2 (stathmin 2)
- TAOK1 (TAO kinase 1)
- TPX2 (TPX2 microtubule nucleation factor)
- TTBK2 (tau tubulin kinase 2)

Genes annotated directly: involved in, IBA (6):
- CAMSAP3 (calmodulin regulated spectrin associated protein family member 3)
- CAMSAP1 (calmodulin regulated spectrin associated protein 1)
- CAMSAP2 (calmodulin regulated spectrin associated protein family member 2)
- BMERB1 (bMERB domain containing 1)
- CKAP2 (cytoskeleton associated protein 2)
- APC2 (APC regulator of WNT signaling pathway 2)

GO term: negative regulation of microtubule depolymerization
Any process that stops, prevents, or reduces the frequency, rate or extent of microtubule depolymerization; prevention of depolymerization of a microtubule can result from binding by 'capping' at the plus end (e.g. by interaction with another cellular protein of structure) or by exposing microtubules to a stabilizing drug such as taxol.
Identifier: GO:0007026
Synonyms: down regulation of microtubule depolymerization; down-regulation of microtubule depolymerization; downregulation of microtubule depolymerization; microtubule stabilization; negative regulation of microtubule disassembly
Parent terms: is a negative regulation of microtubule polymerization or depolymerization; is a regulation of microtubule depolymerization; is a negative regulation of protein depolymerization; is a negative regulation of supramolecular fiber organization
Regulates: negatively regulates microtubule depolymerization
